# positive regulation of isomerase activity

Organism: Homo sapiens
Source: Harmonizome dataset GO Biological Process Annotations 2023
Set type: biological process
Association: gene-biological process associations from curated gene annotations
Measurement: association by literature curation

Any process that increases the activity of an isomerase. An isomerase catalyzes the geometric or structural changes within one molecule. Isomerase is the systematic name for any enzyme of EC class 5. (Gene Ontology, GO_0010912)

Genes (8):
DHX9, HNRNPU, ITGAM, ITGB2, NOD2, PLSCR1, SETMAR, UHRF1

Link: http://amigo.geneontology.org/amigo/term/GO_0010912
